Organism: Homo sapiens
Source: singleCellBase
Tissue: Skin

Markers, PMID 30388455 (7):
CD9, GP1BA, ITGA2B, ITGAV, ITGB3, PECAM1, SELP

Cell type: Megakaryocytes, Skin
Papers: A Cancer Cell Program Promotes T Cell Exclusion and Resistance to Checkpoint Blockade
